# U4/U6 snRNP (GO:0071001)

Organism: Mus musculus
Source: miEAA, GO Annotations indirect mature

microRNAs (17):
mmu-miR-10a-5p, mmu-miR-10b-5p, mmu-miR-1192, mmu-miR-1195, mmu-miR-1199-5p, mmu-miR-129-5p, mmu-miR-139-5p, mmu-miR-290a-5p, mmu-miR-292a-5p, mmu-miR-3089-5p, mmu-miR-335-5p, mmu-miR-339-5p, mmu-miR-495-3p, mmu-miR-5135, mmu-miR-665-3p, mmu-miR-804, mmu-miR-876-5p
